Organism: Homo sapiens
Source: miEAA, miRTarBase mature

microRNAs (3):
hsa-miR-1-3p hsa-miR-148b-3p hsa-miR-615-3p

microRNA set: FOXN4
